Set: MP_INCREASED_IMMATURE_B_CELL_NUMBER
Species: Mus musculus
Database: MSigDB 2026.2.Mm, Mammalian Phenotype Ontology
Description: greater number of the cells of the B lymphocyte lineage that have undergone VDJ rearrangement of the heavy chain and V-J rearrangement of the light chain; these cells express IgM on the cell surface but have not yet been selected for self-reactivity
Exact source: MP:0008214

Members (46):
- Zc3h12c (zinc finger CCCH type containing 12C)
- Bcl2 (B cell leukemia/lymphoma 2)
- Btk (Bruton agammaglobulinemia tyrosine kinase)
- Bmf (BCL2 modifying factor)
- Rag1 (recombination activating 1)
- Dlk1 (delta like non-canonical Notch ligand 1)
- Pik3cd (phosphatidylinositol-4,5-bisphosphate 3-kinase catalytic subunit delta)
- Bcl2l11 (BCL2 like 11)
- Prkcd (protein kinase C, delta)
- Ar (androgen receptor)
- Eps15 (EGFR pathway substrate 15)
- Plcg2 (phospholipase C, gamma 2)
- Sh2b3 (SH2B adaptor protein 3)
- Card11 (caspase recruitment domain family, member 11)
- Nfkb2 (nuclear factor of kappa light polypeptide gene enhancer in B cells 2, p49/p100)
- Tnfrsf13b (tumor necrosis factor receptor superfamily, member 13b)
- Niban3 (niban apoptosis regulator 3)
- Fli1 (Fli1 proto-oncogene, ETS transcription factor)
- Irf8 (interferon regulatory factor 8)
- Gnrh1 (gonadotropin releasing hormone 1)
- Klhl6 (kelch-like 6)
- Ppic (peptidylprolyl isomerase C)
- Tnfrsf11b (tumor necrosis factor receptor superfamily, member 11b (osteoprotegerin))
- Igkc (immunoglobulin kappa constant)
- Cd74 (CD74 antigen (invariant polypeptide of major histocompatibility complex, class II antigen-associated))
- Akap13 (A kinase anchor protein 13)
- Bach2 (BTB and CNC homology, basic leucine zipper transcription factor 2)
- Cd79a (CD79A antigen (immunoglobulin-associated alpha))
- Hsd17b11 (hydroxysteroid (17-beta) dehydrogenase 11)
- Arhgap17 (Rho GTPase activating protein 17)
- Def6 (differentially expressed in FDCP 6)
- Rag2 (recombination activating gene 2)
- Son (Son DNA binding protein)
- Nfkbia (nuclear factor of kappa light polypeptide gene enhancer in B cells inhibitor, alpha)
- Fas (Fas cell surface death receptor)
- Ms4a1 (membrane-spanning 4-domains, subfamily A, member 1)
- Cd69 (CD69 antigen)
- Lyn (Lyn proto-oncogene, Src family tyrosine kinase)
- Ptprc (protein tyrosine phosphatase receptor type C)
- Adgrg3 (adhesion G protein-coupled receptor G3)
- Ptpn22 (protein tyrosine phosphatase, non-receptor type 22 (lymphoid))
- Tnfsf13b (tumor necrosis factor (ligand) superfamily, member 13b)
- Traf3ip2 (TRAF3 interacting protein 2)
- Vav1 (vav guanine nucleotide exchange factor 1)
- Cd72 (CD72 antigen)
- Cd36 (CD36 molecule)
